# pyrimethamine

Organism: Homo sapiens
Source: DSigDB
Evidence: approved drug, PubChem bioassay activity

Targets (19):
- ACP1 (acid phosphatase 1): IC50_LMPTP(OMFP)_Mean 14.73 uM; IC50_Mean 16.5 uM
- AR (androgen receptor): Potency 4.2163 uM; Ratio Potency (uM) 5.35378 uM; Potency 39.4861 uM; Potency 49.2994 uM
- CYP19A1 (cytochrome P450 family 19 subfamily A member 1): Potency 55.3148 uM
- CYP1A2 (cytochrome P450 family 1 subfamily A member 2)
- DHFR (dihydrofolate reductase): Ki 0.0308 uM; IC50 0.4 uM; IC50 6.0 uM
- EPAS1 (endothelial PAS domain protein 1)
- ESR1 (estrogen receptor 1): Potency 23.7101 uM; ER Potency (uM) 26.6032 uM
- HIF1A (hypoxia inducible factor 1 subunit alpha)
- IDH1 (isocitrate dehydrogenase (NADP(+)) 1): Potency 0.8199 uM; Potency 3.1623 uM
- JAK2 (Janus kinase 2)
- MDM2 (MDM2 proto-oncogene)
- MDM4 (MDM4 regulator of p53)
- MRGPRX1 (MAS related GPR family member X1)
- NFE2L2 (NFE2 like bZIP transcription factor 2): Ratio Potency (uM) 8.1191 uM
- NFKB1 (nuclear factor kappa B subunit 1)
- RELA (RELA proto-oncogene, NF-kB subunit)
- TDP1 (tyrosyl-DNA phosphodiesterase 1): Potency 0.2818 uM; Potency 0.4611 uM; Potency 0.5309 uM; Potency 0.6513 uM
- TNFRSF10B (TNF receptor superfamily member 10b)
- TP53 (tumor protein p53): Potency 8.4127 uM
